Organism: Pseudomonas aeruginosa PAO1
Source: Gene Ontology annotations
Aspect: biological process
Evidence codes: EXP inferred from experiment

Genes annotated directly (2):
- gmd (GDP-mannose 4,6-dehydratase): involved in, EXP PMID:19459932
- rmd (oxidoreductase Rmd): involved in, EXP PMID:19459932

GO term: GDP-D-rhamnose biosynthetic process
The chemical reactions and pathways resulting in the formation of GDP-D-rhamnose, a substance composed of rhamnose in glycosidic linkage with guanosine diphosphate.
Identifier: GO:0019306
Synonyms: GDP-D-rhamnose anabolism; GDP-D-rhamnose biosynthesis; GDP-D-rhamnose formation; GDP-D-rhamnose synthesis
Parent terms: is a nucleotide-sugar biosynthetic process
